Disease: anterior segment dysgenesis 2
Species: Mus musculus
Database: Alliance of Genome Resources disease annotations
Description: An anterior segment dysgenesis that has material basis in homozygous, compound heterozygous, or heterozygous mutation in the FOXE3 gene on chromosome 1p33.
Identifier: DOID:0080607
Synonyms: ASGD2; congenital absence of lens; congenital aphakia; congenital primary aphakia; CPA; CPAK
Parent terms: is a autosomal recessive disease; is a anterior segment dysgenesis; is a Aphakia
Evidence codes: IEA electronic annotation

Associated genes (1):
- Foxe3 (forkhead box E3): implicated via orthology, IEA based on FOXE3 (Hsa)
